Renal Tubular Dysgenesis
Homo sapiens, PanelApp Australia gene panels (green: diagnostic grade; amber: borderline; red: low evidence)

This panel was developed and is maintained by VCGS, and is a component of the CAKUT SuperPanel and the Kidneyome SuperPanel. Renal tubular dysgenesis (RTD) is a severe disorder of renal tubular development characterized by early onset and persistent fetal anuria leading to oligohydramnios and the Potter sequence, associated with skull ossification defects.

Parent terms: is a Renal and urinary tract disorders

Genes on the panel (4):
- ACE (angiotensin I converting enzyme): green, (biallelic; Renal tubular dysgenesis, MIM# 267430) PMID:16116425 PMID:22095942
- AGT (angiotensinogen): green, (biallelic; Renal tubular dysgenesis, MIM# 267430) PMID:16116425 PMID:34234805
- AGTR1 (angiotensin II receptor type 1): green, (biallelic; Renal tubular dysgenesis, MIM# 267430) PMID:16116425
- REN (renin): green, (biallelic; Renal tubular dysgenesis, MIM# 267430) PMID:16116425
